meiotic gene conversion
Homo sapiens, Harmonizome dataset GO Biological Process Annotations 2023

The cell cycle process in which genetic information is transferred from one helix to another. It often occurs in association with general genetic recombination events, and is believed to be a straightforward consequence of the mechanisms of general recombination and DNA repair. For example, meiosis might yield three copies of the maternal version of an allele and only one copy of the paternal allele, indicating that one of the two copies of the paternal allele has been changed to a copy of the maternal allele. (Gene Ontology, GO_0006311)

Link: http://amigo.geneontology.org/amigo/term/GO_0006311
Set type: biological process
Association: gene-biological process associations from curated gene annotations
Measurement: association by literature curation

Genes (3):
PRDM9, RNF212, TEX11
